Disease: nemaline myopathy
Species: Homo sapiens
Database: GenCC gene-disease validity submissions
Identifier: MONDO:0018958

Genes (3):
- TNNI1 (troponin I1, slow skeletal type): limited (autosomal dominant, ClinGen) PMID:25613900 PMID:34934811
- TNNT1 (troponin T1, slow skeletal type): limited (autosomal dominant, ClinGen) PMID:6746613 PMID:12732643; limited (autosomal dominant, PanelApp Australia) PMID:10952871 PMID:29178646
- TNNT3 (troponin T3, fast skeletal type): moderate (autosomal recessive, Ambry Genetics); limited (autosomal recessive, ClinGen) PMID:6447509 PMID:7721095
